Organism: Homo sapiens
Source: Alliance of Genome Resources disease annotations
Further genes annotated only to more specific terms: 6196
Evidence codes: IAGP association of genotype and phenotype; IDA direct assay; IEA electronic annotation; IEP expression pattern

Associated genes (81):
- ACE (angiotensin I converting enzyme): implicated via orthology, IEA based on Ace (Rno)
- AIF1 (allograft inflammatory factor 1): marker via orthology, IEA based on Aif1 (Rno)
- ALDH18A1 (aldehyde dehydrogenase 18 family member A1): implicated, IAGP PMID:18478038
- ALOX5 (arachidonate 5-lipoxygenase): implicated via orthology, IEA based on Alox5 (Rno)
- ATG7 (autophagy related 7): implicated via orthology, IEA based on ATG7 (Sce)
- ATP12A (ATPase H+/K+ transporting non-gastric alpha2 subunit): implicated via orthology, IEA based on Atpα (Dme)
- ATP1A1 (ATPase Na+/K+ transporting subunit alpha 1): implicated via orthology, IEA based on Atpα (Dme)
- ATP1A2 (ATPase Na+/K+ transporting subunit alpha 2): implicated via orthology, IEA based on Atpα (Dme)
- ATP1A3 (ATPase Na+/K+ transporting subunit alpha 3): implicated via orthology, IEA based on Atpα (Dme)
- ATP1A4 (ATPase Na+/K+ transporting subunit alpha 4): implicated via orthology, IEA based on Atpα (Dme)
- ATP4A (ATPase H+/K+ transporting subunit alpha): implicated via orthology, IEA based on Atpα (Dme)
- BDKRB1 (bradykinin receptor B1): implicated via orthology, IEA based on Bdkrb1 (Rno)
- BDNF (brain derived neurotrophic factor): marker via orthology, IEA based on Bdnf (Rno)
- CACNB2 (calcium voltage-gated channel auxiliary subunit beta 2): marker via orthology, IEA based on Cacnb2 (Rno)
- CACNB3 (calcium voltage-gated channel auxiliary subunit beta 3): marker via orthology, IEA based on Cacnb3 (Rno)
- CARD16 (caspase recruitment domain family member 16): implicated via orthology, IEA based on Casp1 (Rno)
- CASP1 (caspase 1): implicated via orthology, IEA based on Casp1 (Rno)
- CCK (cholecystokinin): implicated via orthology, IEA based on Cck (Rno)
- CCKBR (cholecystokinin B receptor): implicated via orthology, IEA based on Cckbr (Rno)
- CCL2 (C-C motif chemokine ligand 2): implicated via orthology, IEA based on Ccl2 (Rno)
- CCL22 (C-C motif chemokine ligand 22): implicated via orthology, IEA based on Ccl22 (Rno)
- CCL5 (C-C motif chemokine ligand 5): implicated via orthology, IEA based on Ccl5 (Rno)
- CCM2 (CCM2 scaffold protein): implicated, IAGP PMID:17160895
- CCR2 (C-C motif chemokine receptor 2): implicated via orthology, IEA based on Ccr2 (Rno)
- CLCN7 (Cl-/H+ antiporter 7): marker via orthology, IEA based on Clcn7 (Rno)
- CNR1 (cannabinoid receptor 1): implicated via orthology, IEA based on Cnr1 (Rno)
- CNR2 (cannabinoid receptor 2): implicated via orthology, IEA based on Cnr2 (Rno)
- COL4A1 (collagen type IV alpha 1 chain): implicated, IAGP PMID:16598045
- COMT (catechol-O-methyltransferase): implicated via orthology, IEA based on Comt (Rno) | implicated, IAGP PMID:24290452
- CX3CR1 (C-X3-C motif chemokine receptor 1): implicated via orthology, IEA based on Cx3cr1 (Rno)
- CXCL12 (C-X-C motif chemokine ligand 12): implicated via orthology, IEA based on Cxcl12 (Rno)
- DYNC1H1 (dynein cytoplasmic 1 heavy chain 1): implicated via orthology, IEA based on Dhc64C (Dme)
- GLA (galactosidase alpha): implicated via orthology, IEA based on Gla (Rno)
- GRIN2B (glutamate ionotropic receptor NMDA type subunit 2B): marker via orthology, IEA based on Grin2b (Rno)
- HTR1B (5-hydroxytryptamine receptor 1B): implicated via orthology, IEA based on Htr1b (Rno)
- HTR2C (5-hydroxytryptamine receptor 2C): implicated via orthology, IEA based on Htr2c (Rno)
- IL18 (interleukin 18): implicated via orthology, IEA based on Il18 (Rno)
- IL1A (interleukin 1 alpha): marker, IEP PMID:7830934
- IL2 (interleukin 2): marker via orthology, IEA based on Il2 (Rno)
- IL6ST (interleukin 6 cytokine family signal transducer): implicated, IDA PMID:20626857
- KDM5C (lysine demethylase 5C): implicated, IAGP PMID:18697827
- KIF1A (kinesin family member 1A): implicated via orthology, IEA based on unc-104 (Dme)
- KIF1B (kinesin family member 1B): implicated via orthology, IEA based on unc-104 (Dme)
- KIF1C (kinesin family member 1C): implicated via orthology, IEA based on unc-104 (Dme)
- MRE11 (MRE11 double strand break repair nuclease): implicated, IAGP PMID:15574463
- NEFH (neurofilament heavy chain): marker via orthology, IEA based on Nefh (Rno)
- NGF (nerve growth factor): implicated, IDA PMID:17905097 | implicated via orthology, IEA based on Ngf (Rno)
- NGFR (nerve growth factor receptor): implicated via orthology, IEA based on Ngfr (Rno)
- NOS3 (nitric oxide synthase 3): implicated via orthology, IEA based on Nos3 (Rno)
- OPRD1 (opioid receptor delta 1): implicated via orthology, IEA based on Oprd1 (Rno)
- OPRM1 (opioid receptor mu 1): implicated via orthology, IEA based on Oprm1 (Rno)
- OXT (oxytocin/neurophysin I prepropeptide): implicated via orthology, IEA based on Oxt (Rno)
- PAFAH1B1 (platelet activating factor acetylhydrolase 1b regulatory subunit 1): implicated, IAGP PMID:1754098
- POMC (proopiomelanocortin): implicated via orthology, IEA based on Pomc (Rno)
- POSTN (periostin): marker via orthology, IEA based on Postn (Rno)
- PPARG (peroxisome proliferator activated receptor gamma): implicated via orthology, IEA based on Pparg (Rno)
- PPP1R9A (protein phosphatase 1 regulatory subunit 9A): implicated via orthology, IEA based on Ppp1r9a (Rno)
- PRKG1 (protein kinase cGMP-dependent 1): marker via orthology, IEA based on Prkg1 (Rno)
- PRPS1 (phosphoribosyl pyrophosphate synthetase 1): implicated, IAGP PMID:7593598
- PTGS1 (prostaglandin-endoperoxide synthase 1): implicated via orthology, IEA based on Ptgs1 (Rno)
- PTGS2 (prostaglandin-endoperoxide synthase 2): implicated, IAGP PMID:19773451 | implicated via orthology, IEA based on Ptgs2 (Rno)
- PTPRZ1 (protein tyrosine phosphatase receptor type Z1): marker via orthology, IEA based on Ptprz1 (Rno)
- PYGM (glycogen phosphorylase, muscle associated): marker via orthology, IEA based on Pygm (Rno)
- RELN (reelin): implicated, IAGP PMID:10973257
- RXRA (retinoid X receptor alpha): marker via orthology, IEA based on Rxra (Rno)
- SKOR1 (SKI family transcriptional corepressor 1): implicated via orthology, IEA based on fuss (Dme)
- SKOR2 (SKI family transcriptional corepressor 2): implicated via orthology, IEA based on fuss (Dme)
- SPP1 (secreted phosphoprotein 1): implicated via orthology, IEA based on Spp1 (Rno)
- STAT1 (signal transducer and activator of transcription 1): implicated via orthology, IEA based on Stat1 (Rno)
- STK26 (serine/threonine kinase 26): implicated via orthology, IEA based on SPS1 (Sce)
- TAC1 (tachykinin precursor 1): implicated via orthology, IEA based on Tac1 (Rno)
- TACR1 (tachykinin receptor 1): implicated via orthology, IEA based on Tacr1 (Rno)
- TACR2 (tachykinin receptor 2): implicated via orthology, IEA based on Tacr2 (Rno)
- TACR3 (tachykinin receptor 3): implicated via orthology, IEA based on Tacr3 (Rno)
- TJP1 (tight junction protein 1): marker via orthology, IEA based on Tjp1 (Rno)
- TLR2 (toll like receptor 2): implicated via orthology, IEA based on Tlr2 (Rno)
- TLR4 (toll like receptor 4): implicated via orthology, IEA based on Tlr4 (Rno)
- TNFRSF1A (TNF receptor superfamily member 1A): marker via orthology, IEA based on Tnfrsf1a (Rno)
- TRPA1 (transient receptor potential cation channel subfamily A member 1): implicated via orthology, IEA based on Trpa1 (Rno)
- TRPV1 (transient receptor potential cation channel subfamily V member 1): implicated via orthology, IEA based on Trpv1 (Rno)
- ZEB2 (zinc finger E-box binding homeobox 2): implicated via orthology, IEA based on Zeb2 (Rno)

Associated genes: implicated, IAGP (6):
- CHASERR (CHD2 adjacent suppressive regulatory RNA)
- GBE1 (1,4-alpha-glucan branching enzyme 1)
- NRAS (NRAS proto-oncogene, GTPase)
- PPP1R12A (protein phosphatase 1 regulatory subunit 12A)
- SLC4A10 (solute carrier family 4 member 10)
- WBP4 (WW domain binding protein 4)

Disease: nervous system disease
A disease of anatomical entity that is located in the central nervous system or located in the peripheral nervous system.
Identifier: DOID:863
Synonyms: nervous system diseases; nervous system disorder; nervous system disorders; neurological disorder; neurological disorders; neurologic disorder
Parent terms: is a disease of anatomical entity
Child terms with annotated genes: sensory system disease (2899); alpha-methylacyl-CoA racemase deficiency (1); Norrie disease (2); intestinal pseudo-obstruction (14); neurodegenerative disease (2034); congenital nervous system abnormality (284); central nervous system disease (4858); toxic encephalopathy (97); autoimmune disease of the nervous system (203); peripheral nervous system disease (1564); herpes zoster (5); Neurocutaneous Syndromes (53); Neurologic Manifestations (4040); Chronobiology Disorders (12); Nervous System Trauma (57); Nervous System Malformations (444); Nervous System Neoplasms (500)
